NUP155 (Homo sapiens): relations recorded in curated interaction databases

NUP155 interacts with AAAS (BioGRID) [PMID 34079125]; AAR2 (BioGRID) [PMID 28515276]; ABCD3 (BioGRID) [PMID 34079125]; ACBD3 (BioGRID) [PMID 34079125]; ACBD5 (BioGRID) [PMID 34079125]; ACE2 (BioGRID) [PMID 36057605]; ACSL3 (BioGRID) [PMID 34079125]; ADCY9 (BioGRID) [PMID 34079125]; ADRB2 (BioGRID) [PMID 23798571]; AFG3L2 (BioGRID) [PMID 34079125]; AHCTF1 (IntAct/BioGRID) [PMID 24315095, 34079125]; AKAP1 (BioGRID) [PMID 34079125]; ALDH3A2 (BioGRID) [PMID 34079125]; ALDH3B1 (IntAct/BioGRID) [PMID 28514442, 33961781]; ALK (IntAct/BioGRID) [PMID 35384245]; ALMS1 (BioGRID) [PMID 34079125]; ANKLE2 (BioGRID) [PMID 34079125]; ANO5 (BioGRID) [PMID 34079125]; AP3M1 (BioGRID) [PMID 34079125]; ARL10 (BioGRID) [PMID 35844135]; ATP13A1 (BioGRID) [PMID 34079125]; ATP2A1 (BioGRID) [PMID 34079125]; ATP2A2 (BioGRID) [PMID 34079125]; ATP5F1C (BioGRID) [PMID 34079125]; ATP6AP2 (BioGRID) [PMID 34079125].
NUP155 interacts with AUP1 (BioGRID) [PMID 34079125]; AXL (IntAct/BioGRID) [PMID 35384245]; BCAP31 (BioGRID) [PMID 34079125]; BET1 (IntAct/BioGRID) [PMID 29568061, 34079125]; BHLHE40 (BioGRID) [PMID 34079125]; BIRC3 (BioGRID) [PMID 30948266]; BRCA1 (BioGRID) [PMID 26831064]; BRD4 (BioGRID) [PMID 32416067]; BRIX1 (BioGRID) [PMID 34079125]; C10orf88 (BioGRID) [PMID 33961781]; C2CD2L (BioGRID) [PMID 34079125]; C9orf78 (BioGRID) [PMID 35241646]; CALCOCO2 (BioGRID) [PMID 33545068]; CAMLG (BioGRID) [PMID 34079125]; CANX (IntAct/BioGRID) [PMID 29568061]; CCDC47 (BioGRID) [PMID 34079125]; CCDC6 (BioGRID) [PMID 35384245]; CCDC8 (BioGRID) [PMID 24711643]; CCNF (BioGRID) [PMID 36114006]; CDC34 (BioGRID) [PMID 29564676]; CDC42 (BioGRID) [PMID 31478661, 31871319]; CDC5L (IntAct/BioGRID) [PMID 20467437, 31413325]; CDIPT (BioGRID) [PMID 34079125]; CDK4 (IntAct) [PMID 17353931]; CDK5RAP3 (BioGRID) [PMID 34079125].
NUP155 interacts with CDK9 (BioGRID) [PMID 26209609]; CDKAL1 (BioGRID) [PMID 34079125]; CEP135 (IntAct/BioGRID) [PMID 26638075, 34079125]; CEP192 (BioGRID) [PMID 34079125]; CEP85 (BioGRID) [PMID 34079125]; CFTR (IntAct) [PMID 26618866, 36012204]; CHMP4C (BioGRID) [PMID 31586073]; CIC (BioGRID) [PMID 29844126]; CIT (BioGRID) [PMID 31586073]; CKAP4 (BioGRID) [PMID 34079125]; CLCC1 (BioGRID) [PMID 34079125]; CLCN7 (BioGRID) [PMID 34079125]; CLEC16A (BioGRID) [PMID 36538041]; CLMN (BioGRID) [PMID 34079125]; CLPTM1L (BioGRID) [PMID 34079125]; CNOT1 (BioGRID) [PMID 34079125]; COG1 (BioGRID) [PMID 34079125]; COG4 (BioGRID) [PMID 34079125]; COPA (BioGRID) [PMID 34079125]; COPS5 (IntAct/BioGRID) [PMID 21145461]; COX14 (IntAct/BioGRID) [PMID 29568061]; CRYBG3 (BioGRID) [PMID 34079125]; CSNK1E (BioGRID) [PMID 34079125]; CTNNA1 (BioGRID) [PMID 34079125]; CUL3 (IntAct/BioGRID) [PMID 21145461, 35563538].
NUP155 interacts with CUL4A (BioGRID) [PMID 32235678]; CUL7 (BioGRID) [PMID 24711643]; CXADR (BioGRID) [PMID 34079125]; DAB2 (BioGRID) [PMID 22323290]; DCAF7 (BioGRID) [PMID 34079125]; DDA1 (BioGRID) [PMID 37689310]; DDRGK1 (BioGRID) [PMID 34079125]; DDX19B (BioGRID) [PMID 34079125]; DDX54 (BioGRID) [PMID 34079125]; DDX60 (IntAct/BioGRID) [PMID 30833792]; DERL1 (BioGRID) [PMID 34079125]; DHCR24 (BioGRID) [PMID 34079125]; DHCR7 (BioGRID) [PMID 34079125]; DMWD (IntAct/BioGRID) [PMID 19615732]; DNAJC1 (BioGRID) [PMID 33957083]; DNAJC25 (BioGRID) [PMID 33957083]; DNAJC7 (BioGRID) [PMID 33957083]; DNM1L (BioGRID) [PMID 34079125]; DOCK7 (BioGRID) [PMID 34079125]; DSC2 (BioGRID) [PMID 34079125]; DSG2 (BioGRID) [PMID 34079125]; DTX2 (BioGRID) [PMID 35198878]; DUSP9 (BioGRID) [PMID 28675297]; DYRK1A (BioGRID) [PMID 30773093]; EBAG9 (BioGRID) [PMID 34079125].
NUP155 interacts with ECT2 (BioGRID) [PMID 31586073]; EFS (IntAct/BioGRID) [PMID 25416956]; EFTUD2 (BioGRID) [PMID 28515276]; EGFR (IntAct/BioGRID) [PMID 35384245]; EHBP1 (BioGRID) [PMID 34079125]; EIF2AK3 (BioGRID) [PMID 34079125]; ELOVL5 (BioGRID) [PMID 34079125]; EMD (BioGRID) [PMID 34079125]; ENTR1 (BioGRID) [PMID 34079125]; EPB41 (IntAct) [PMID 17353931]; EPB41L5 (BioGRID) [PMID 33961781]; EPHA5 (IntAct/BioGRID) [PMID 35384245]; EPHA8 (IntAct/BioGRID) [PMID 35384245]; EPPK1 (BioGRID) [PMID 34079125]; ERBB2 (IntAct/BioGRID) [PMID 35384245]; ERGIC2 (BioGRID) [PMID 34079125]; ESYT1 (BioGRID) [PMID 34079125]; ESYT2 (BioGRID) [PMID 34079125]; EVC2 (IntAct/BioGRID) [PMID 26638075]; EYA4 (BioGRID) [PMID 28675297]; FAF2 (BioGRID) [PMID 34079125]; FAM111B (BioGRID) [PMID 34079125]; FAM169A (BioGRID) [PMID 34079125]; FAM83B (BioGRID) [PMID 34079125]; FANCD2 (BioGRID) [PMID 34079125].
NUP155 interacts with FBXO32 (BioGRID) [PMID 33462405]; FBXO6 (BioGRID) [PMID 22268729]; FGFR1 (IntAct/BioGRID) [PMID 35384245]; FGFR3 (IntAct/BioGRID) [PMID 35384245]; FGFR4 (IntAct/BioGRID) [PMID 35384245]; FKBP8 (BioGRID) [PMID 32877691, 34079125]; FLT1 (IntAct/BioGRID) [PMID 35384245]; FLT3 (IntAct/BioGRID) [PMID 35384245]; FLT4 (IntAct/BioGRID) [PMID 35384245]; FN1 (IntAct/BioGRID) [PMID 19738201]; FNDC3A (BioGRID) [PMID 34079125]; FZR1 (BioGRID) [PMID 33306668]; G3BP1 (IntAct) [PMID 34901782]; GCC2 (BioGRID) [PMID 34079125]; GEMIN4 (BioGRID) [PMID 34079125]; GJA1 (BioGRID) [PMID 34079125]; GJD3 (BioGRID) [PMID 34079125]; GLE1 (IntAct/BioGRID/HPRD) [PMID 14645504, 16000379, 24243016, 29899397, 34079125]; GOLGA2 (BioGRID) [PMID 34079125]; GOLGA3 (BioGRID) [PMID 34079125]; GOLGA4 (BioGRID) [PMID 34079125]; GOLGA5 (BioGRID) [PMID 34079125]; GOLGB1 (BioGRID) [PMID 34079125]; GOPC (BioGRID) [PMID 34079125]; GORASP2 (BioGRID) [PMID 34079125].
NUP155 interacts with GPR89A (BioGRID) [PMID 34079125]; GPR89B (BioGRID) [PMID 34079125]; GRAMD1A (BioGRID) [PMID 34079125]; GRAMD1B (BioGRID) [PMID 34079125]; HDAC4 (BioGRID) [PMID 21464227, 31040226]; HELZ (BioGRID) [PMID 34079125]; HLA-B (IntAct) [PMID 17353931]; HM13 (BioGRID) [PMID 34079125]; HOXA5 (BioGRID) [PMID 33961781]; HOXB5 (IntAct/BioGRID) [PMID 26186194, 28514442, 33961781]; HRAS (IntAct) [PMID 30194290]; HROB (BioGRID) [PMID 32528060]; HSD17B11 (BioGRID) [PMID 34079125]; HSD3B7 (BioGRID) [PMID 34079125]; HSPA1A (BioGRID) [PMID 32687490]; HSPA1B (BioGRID) [PMID 32687490]; HSPA7 (BioGRID) [PMID 32687490]; IGF1R (IntAct/BioGRID) [PMID 35384245]; IGF2R (BioGRID) [PMID 34079125]; IKBKG (BioGRID) [PMID 30254148]; INF2 (BioGRID) [PMID 34079125]; IPO11 (BioGRID) [PMID 34079125]; IRAK1 (IntAct/BioGRID) [PMID 32707033, 34079125]; ITGB1 (BioGRID) [PMID 34079125]; ITPR1 (BioGRID) [PMID 34079125].
NUP155 interacts with ITPR2 (BioGRID) [PMID 34079125]; ITPR3 (BioGRID) [PMID 34079125]; JPH1 (BioGRID) [PMID 34079125]; JUN (IntAct) [PMID 25609649]; KBTBD7 (IntAct/BioGRID) [PMID 20562859]; KCNB2 (BioGRID) [PMID 34079125]; KDR (IntAct/BioGRID) [PMID 35384245]; KIDINS220 (BioGRID) [PMID 34079125]; KIF14 (BioGRID) [PMID 31586073]; KIF16B (BioGRID) [PMID 34079125]; KIF20A (BioGRID) [PMID 31586073]; KIF23 (BioGRID) [PMID 31586073]; KIF7 (BioGRID) [PMID 34079125]; KLHL11 (BioGRID) [PMID 34079125]; KMT2D (BioGRID) [PMID 34079125]; KPNA1 (BioGRID) [PMID 34079125]; KPNA2 (BioGRID) [PMID 34079125]; KPNA5 (BioGRID) [PMID 34079125]; KPNB1 (IntAct/BioGRID) [PMID 26496610]; KRAS (IntAct/BioGRID) [PMID 30194290]; KTN1 (BioGRID) [PMID 34079125]; LBR (BioGRID) [PMID 34079125]; LCA5 (IntAct/BioGRID) [PMID 26638075]; LEMD3 (BioGRID) [PMID 34079125]; LGALS9 (BioGRID) [PMID 31995728].
NUP155 interacts with LMAN1 (BioGRID) [PMID 34079125]; LMBR1L (BioGRID) [PMID 31073040]; LMNA (IntAct/BioGRID) [PMID 22412018, 24927568, 29568061, 30488537, 32344865, 34079125]; LMNB1 (BioGRID) [PMID 34079125]; LNPK (BioGRID) [PMID 34079125]; LRRC49 (BioGRID) [PMID 34079125]; LRRC59 (BioGRID) [PMID 34079125]; LRRK2 (IntAct) [PMID 31046837]; LSG1 (BioGRID) [PMID 34079125]; MAB21L2 (IntAct/BioGRID) [PMID 30833792]; MACO1 (BioGRID) [PMID 34079125]; MAP1LC3B (BioGRID) [PMID 33545068]; MAPRE1 (BioGRID) [PMID 35271311]; MAVS (BioGRID) [PMID 34079125]; MB21D2 (BioGRID) [PMID 34079125]; MBOAT7 (BioGRID) [PMID 34079125]; MCC (IntAct) [PMID 17353931]; MCM3 (BioGRID) [PMID 27621311]; MCM3AP (BioGRID) [PMID 34079125]; MERTK (IntAct/BioGRID) [PMID 35384245]; MIA3 (BioGRID) [PMID 34079125]; MIB1 (BioGRID) [PMID 31462741, 34079125]; MOB3C (BioGRID) [PMID 37536630]; MON2 (BioGRID) [PMID 34079125]; MPHOSPH9 (BioGRID) [PMID 34079125].
NUP155 interacts with MXRA7 (BioGRID) [PMID 34079125]; MYC (BioGRID) [PMID 29467282]; MYCN (BioGRID) [PMID 35013218]; MYH14 (IntAct/BioGRID) [PMID 26496610]; NAA10 (BioGRID) [PMID 34079125]; NBAS (BioGRID) [PMID 34079125]; NBEAL1 (BioGRID) [PMID 34079125]; NDC1 (BioGRID) [PMID 34079125]; NEDD8 (IntAct/BioGRID) [PMID 21145461]; NEMP1 (BioGRID) [PMID 34079125]; NKX2-1 (BioGRID) [PMID 28192407]; NRAS (IntAct) [PMID 30194290]; NSDHL (BioGRID) [PMID 34079125]; NTRK1 (IntAct/BioGRID) [PMID 25921289, 35384245]; NTRK3 (IntAct/BioGRID) [PMID 35384245]; NUDCD1 (IntAct) [PMID 29021621]; NUMA1 (BioGRID) [PMID 35271311]; NUP107 (IntAct/BioGRID) [PMID 24315095, 26496610, 34079125]; NUP133 (IntAct/BioGRID) [PMID 24315095, 34079125]; NUP153 (IntAct/BioGRID) [PMID 26496610, 34079125]; NUP160 (IntAct/BioGRID) [PMID 24315095, 34079125]; NUP188 (IntAct/BioGRID) [PMID 24315095, 34079125]; NUP205 (IntAct/BioGRID) [PMID 24315095, 30488537, 34079125]; NUP210 (BioGRID) [PMID 34079125]; NUP214 (BioGRID) [PMID 34079125].
NUP155 interacts with NUP35 (IntAct/BioGRID) [PMID 24315095, 24927568, 32344865, 34079125]; NUP42 (BioGRID/HPRD) [PMID 16000379, 34079125]; NUP43 (IntAct) [PMID 24315095]; NUP50 (BioGRID) [PMID 34079125]; NUP54 (BioGRID) [PMID 34079125]; NUP58 (BioGRID) [PMID 34079125]; NUP62 (IntAct/BioGRID) [PMID 24315095, 34079125]; NUP85 (IntAct/BioGRID) [PMID 24315095, 34079125]; NUP88 (IntAct/BioGRID) [PMID 24315095, 34079125]; NUP93 (IntAct/BioGRID) [PMID 24315095, 34079125]; NUP98 (BioGRID) [PMID 29899397, 34079125]; NUPR1 (BioGRID) [PMID 32780723]; NXF1 (BioGRID) [PMID 29395067, 34079125]; OBSL1 (BioGRID) [PMID 24711643]; OCIAD1 (BioGRID) [PMID 34079125]; OSBPL11 (BioGRID) [PMID 34079125]; OSBPL8 (BioGRID) [PMID 34079125]; OSBPL9 (BioGRID) [PMID 34079125]; OTUD7B (IntAct/BioGRID) [PMID 19615732]; OTULINL (BioGRID) [PMID 31056421]; P2RY6 (IntAct/BioGRID) [PMID 30833792]; PACC1 (IntAct/BioGRID) [PMID 28514442]; PCM1 (BioGRID) [PMID 35384245]; PDCD6IP (IntAct/BioGRID) [PMID 35044719]; PDE3B (BioGRID) [PMID 34079125].
NUP155 interacts with PDXDC1 (BioGRID) [PMID 34079125]; PDZD8 (BioGRID) [PMID 34079125]; PGRMC1 (BioGRID) [PMID 34079125]; PGRMC2 (BioGRID) [PMID 34079125]; PHB1 (BioGRID) [PMID 34079125]; PIH1D1 (BioGRID) [PMID 28515276]; PIK3C2A (BioGRID) [PMID 34079125]; PINK1 (BioGRID) [PMID 31300519]; PKMYT1 (BioGRID) [PMID 34079125]; PLEKHA4 (BioGRID) [PMID 31091453]; PLGRKT (IntAct) [PMID 29568061]; PLK1 (BioGRID) [PMID 34079125]; PNOC (BioGRID) [PMID 33961781]; POM121 (IntAct/BioGRID) [PMID 24315095, 34079125]; POM121C (BioGRID) [PMID 34079125]; PRKN (BioGRID) [PMID 35256949, 35509820]; PRPF8 (BioGRID) [PMID 28515276]; PTBP3 (IntAct) [PMID 22575643]; PTPN1 (BioGRID) [PMID 32877691, 34079125]; PTPN18 (IntAct/BioGRID) [PMID 27880917]; PTPN2 (BioGRID) [PMID 34079125]; PTPRN2 (IntAct/BioGRID) [PMID 27880917]; PTRH2 (BioGRID) [PMID 29568061]; RAB27A (IntAct/BioGRID) [PMID 30833792]; RAB3GAP2 (BioGRID) [PMID 34079125].
NUP155 interacts with RAB5A (BioGRID) [PMID 34079125]; RAB7A (BioGRID) [PMID 34432599]; RAB9A (BioGRID) [PMID 34079125]; RABL3 (BioGRID) [PMID 34079125]; RAC1 (BioGRID) [PMID 31871319]; RAC2 (BioGRID) [PMID 31871319]; RAC3 (BioGRID) [PMID 31871319]; RAF1 (IntAct) [PMID 37045861]; RAN (BioGRID) [PMID 35271311]; RANBP1 (BioGRID) [PMID 35271311]; RANBP2 (IntAct) [PMID 24315095]; RECQL4 (BioGRID) [PMID 29229926]; REEP5 (BioGRID) [PMID 34079125]; REG1B (BioGRID) [PMID 26344197]; RER1 (BioGRID) [PMID 34079125]; RET (IntAct/BioGRID) [PMID 35384245]; RFT1 (BioGRID) [PMID 34079125]; RGPD1 (BioGRID) [PMID 34079125]; RGPD2 (BioGRID) [PMID 34079125]; RGPD5 (BioGRID) [PMID 34079125]; RGPD6 (BioGRID) [PMID 34079125]; RHBDD2 (BioGRID) [PMID 34079125]; RHOA (BioGRID) [PMID 31871319]; RHOB (BioGRID) [PMID 31871319]; RHOC (BioGRID) [PMID 31871319].
NUP155 interacts with RHOD (BioGRID) [PMID 31871319]; RHOF (BioGRID) [PMID 31871319]; RHOG (BioGRID) [PMID 31871319]; RHOH (BioGRID) [PMID 31871319]; RINT1 (BioGRID) [PMID 34079125]; RMDN3 (BioGRID) [PMID 32877691, 34079125]; RND2 (BioGRID) [PMID 31871319]; RNF4 (BioGRID) [PMID 29180619]; RNF43 (BioGRID) [PMID 34702444]; ROR1 (IntAct/BioGRID) [PMID 35384245]; RPGRIP1L (IntAct/BioGRID) [PMID 26638075]; RPL7A (BioGRID) [PMID 34079125]; RPS4X (BioGRID) [PMID 34079125]; RPS9 (BioGRID) [PMID 34079125]; RTN1 (BioGRID) [PMID 34079125]; RTN3 (BioGRID) [PMID 34079125]; RTN4 (BioGRID) [PMID 34079125]; SAR1A (BioGRID) [PMID 35844135]; SCFD1 (BioGRID) [PMID 34079125]; SCYL1 (BioGRID) [PMID 34079125]; SCYL2 (BioGRID) [PMID 34079125]; SEC16A (BioGRID) [PMID 34079125]; SEC22B (BioGRID) [PMID 34079125]; SEC23IP (BioGRID) [PMID 34079125]; SEC24A (BioGRID) [PMID 34079125].
NUP155 interacts with SEC24B (BioGRID) [PMID 34079125]; SEC31A (BioGRID) [PMID 34079125]; SEC61B (BioGRID) [PMID 34079125]; SEC62 (BioGRID) [PMID 34079125]; SEH1L (IntAct/BioGRID) [PMID 24315095, 26496610]; SENP1 (BioGRID) [PMID 34079125]; SENP2 (BioGRID) [PMID 34079125]; SF1 (IntAct) [PMID 26420826]; SH3RF1 (BioGRID) [PMID 34079125]; SIRT6 (BioGRID) [PMID 34244565]; SIRT7 (BioGRID) [PMID 22586326]; SLAIN1 (BioGRID) [PMID 34079125]; SLC25A10 (BioGRID) [PMID 34079125]; SLC25A11 (BioGRID) [PMID 34079125]; SLC25A13 (BioGRID) [PMID 34079125]; SLC25A46 (BioGRID) [PMID 32877691]; SLC30A5 (BioGRID) [PMID 34079125]; SLC30A6 (BioGRID) [PMID 34079125]; SLC30A7 (BioGRID) [PMID 34079125]; SLC33A1 (BioGRID) [PMID 34079125]; SLFN11 (BioGRID) [PMID 33536335]; SLX4 (IntAct) [PMID 19596235]; SMCR8 (BioGRID) [PMID 34079125]; SMPD4 (BioGRID) [PMID 34079125]; SNW1 (IntAct/BioGRID) [PMID 20467437].
NUP155 interacts with SNX5 (BioGRID) [PMID 22863883]; SOAT1 (BioGRID) [PMID 34079125]; SQSTM1 (BioGRID) [PMID 33545068]; SRPRA (BioGRID) [PMID 34079125]; SSR1 (BioGRID) [PMID 34079125]; ST7 (BioGRID) [PMID 29395067, 34079125]; STAU1 (BioGRID) [PMID 23125841, 30948266]; STBD1 (BioGRID) [PMID 34079125]; STIM1 (BioGRID) [PMID 34079125]; STIM2 (BioGRID) [PMID 34079125]; STIP1 (BioGRID) [PMID 33239621]; STT3A (BioGRID) [PMID 34079125]; STT3B (BioGRID) [PMID 34079125]; STUB1 (BioGRID) [PMID 34079125]; STX11 (BioGRID) [PMID 33961781]; STX4 (BioGRID) [PMID 34079125]; STX5 (BioGRID) [PMID 34079125]; STX6 (BioGRID) [PMID 34079125]; STYK1 (IntAct/BioGRID) [PMID 35384245]; SULT1A2 (BioGRID) [PMID 34079125]; SUN1 (BioGRID) [PMID 34079125]; SURF4 (BioGRID) [PMID 34079125]; SURF6 (BioGRID) [PMID 33961781]; SYNE1 (BioGRID) [PMID 34079125]; SYNE2 (BioGRID) [PMID 34079125].
NUP155 interacts with SYNE3 (BioGRID) [PMID 34079125]; SYVN1 (BioGRID) [PMID 31056421]; TACC1 (BioGRID) [PMID 34079125]; TACC2 (BioGRID) [PMID 22939629]; TBC1D8 (BioGRID) [PMID 34079125]; TCHP (BioGRID) [PMID 34079125]; TEX2 (BioGRID) [PMID 34079125]; TEX264 (BioGRID) [PMID 34079125]; TFE3 (IntAct) [PMID 17353931]; TIPARP (BioGRID) [PMID 35439318]; TMCC3 (BioGRID) [PMID 34079125]; TMEM115 (BioGRID) [PMID 34079125]; TMEM131 (BioGRID) [PMID 34079125]; TMEM17 (IntAct/BioGRID) [PMID 26638075]; TMEM201 (BioGRID) [PMID 34079125]; TMEM209 (BioGRID) [PMID 34079125]; TMEM214 (BioGRID) [PMID 34079125]; TMEM216 (IntAct/BioGRID) [PMID 26638075]; TMEM87A (BioGRID) [PMID 34079125]; TMEM97 (BioGRID) [PMID 34079125]; TMF1 (BioGRID) [PMID 34079125]; TMPO (BioGRID) [PMID 34079125]; TMT1A (BioGRID) [PMID 34079125]; TNFSF13B (IntAct/BioGRID) [PMID 30833792]; TNPO1 (BioGRID) [PMID 34079125].
NUP155 interacts with TNRC6A (BioGRID) [PMID 34079125]; TNRC6B (BioGRID) [PMID 24778252, 34079125]; TNS2 (BioGRID) [PMID 28675297]; TOMM20 (IntAct/BioGRID) [PMID 29568061]; TOR1AIP1 (BioGRID) [PMID 34079125]; TOR1AIP2 (BioGRID) [PMID 34079125]; TP53 (BioGRID) [PMID 29653964, 32807901]; TPGS1 (BioGRID) [PMID 34079125]; TRAF6 (IntAct) [PMID 17353931]; TRIM13 (BioGRID) [PMID 34079125]; TRIM25 (BioGRID) [PMID 29117863]; TRIM67 (BioGRID) [PMID 36215168]; TRIP11 (BioGRID) [PMID 34079125]; TRIP13 (BioGRID) [PMID 34079125]; TRPM7 (BioGRID) [PMID 34079125]; TSC1 (BioGRID) [PMID 34079125]; TSC2 (BioGRID) [PMID 34079125]; TUBAL3 (BioGRID) [PMID 34079125]; TUBB2A (BioGRID) [PMID 34079125]; TUBG1 (BioGRID) [PMID 34079125]; UBE2I (IntAct/BioGRID) [PMID 26496610]; UBE2J1 (BioGRID) [PMID 34079125]; UBIAD1 (BioGRID) [PMID 34079125]; UBXN4 (BioGRID) [PMID 34079125]; UFL1 (BioGRID) [PMID 32807901, 34079125].
NUP155 interacts with UNK (BioGRID) [PMID 25737280]; USE1 (BioGRID) [PMID 34079125]; USO1 (BioGRID) [PMID 34079125]; USP33 (BioGRID) [PMID 34079125]; VAPA (BioGRID) [PMID 34079125]; VAPB (BioGRID) [PMID 34079125]; VCAM1 (IntAct) [PMID 22623428]; VEZT (BioGRID) [PMID 34079125]; VHL (IntAct) [PMID 17353931]; VIRMA (BioGRID) [PMID 29507755]; VMP1 (BioGRID) [PMID 34079125]; VPS13B (BioGRID) [PMID 34079125]; VPS13D (BioGRID) [PMID 34079125]; VRK2 (BioGRID) [PMID 34079125]; WDR41 (BioGRID) [PMID 34079125]; WDR5 (BioGRID) [PMID 33022573]; WRAP73 (BioGRID) [PMID 34079125]; WWOX (BioGRID) [PMID 34079125]; WWP2 (BioGRID) [PMID 31048545]; XPO1 (BioGRID) [PMID 34079125, 35271311]; XPR1 (BioGRID) [PMID 34079125]; YIF1A (BioGRID) [PMID 34079125]; YKT6 (BioGRID) [PMID 34079125]; ZC3HAV1 (BioGRID) [PMID 34079125]; ZFYVE9 (IntAct/BioGRID/HPRD) [PMID 15231748].
NUP155 interacts with ZRANB1 (BioGRID) [PMID 35944360]; ZW10 (BioGRID) [PMID 34079125].
NUP155 is in a complex with AAAS (IntAct) [PMID 12791264, 14681455, 23090414, 24315095, 26416747, 27016207 and 3 more]; AHCTF1 (IntAct) [PMID 12791264, 14681455, 23090414, 24315095, 26416747, 27016207 and 3 more]; GLE1 (IntAct/CORUM) [PMID 12791264, 14681455, 16000379, 23090414, 24315095, 26416747 and 4 more]; NDC1 (IntAct) [PMID 12791264, 14681455, 23090414, 24315095, 26416747, 27016207 and 3 more]; NUP107 (IntAct) [PMID 12791264, 14681455, 23090414, 24315095, 26416747, 27016207 and 3 more]; NUP133 (IntAct) [PMID 12791264, 14681455, 23090414, 24315095, 26416747, 27016207 and 3 more]; NUP153 (IntAct) [PMID 12791264, 14681455, 23090414, 24315095, 26416747, 27016207 and 3 more]; NUP160 (IntAct) [PMID 12791264, 14681455, 23090414, 24315095, 26416747, 27016207 and 3 more]; NUP188 (IntAct) [PMID 12791264, 14681455, 23090414, 24315095, 26416747, 27016207 and 3 more]; NUP205 (IntAct) [PMID 12791264, 14681455, 23090414, 24315095, 26416747, 27016207 and 3 more]; NUP210 (IntAct) [PMID 12791264, 14681455, 23090414, 24315095, 26416747, 27016207 and 3 more]; NUP214 (IntAct) [PMID 12791264, 14681455, 23090414, 24315095, 26416747, 27016207 and 3 more]; NUP35 (IntAct) [PMID 12791264, 14681455, 23090414, 24315095, 26416747, 27016207 and 3 more]; NUP37 (IntAct) [PMID 12791264, 14681455, 23090414, 24315095, 26416747, 27016207 and 3 more]; NUP42 (IntAct/CORUM) [PMID 12791264, 14681455, 16000379, 23090414, 24315095, 26416747 and 4 more]; NUP43 (IntAct) [PMID 12791264, 14681455, 23090414, 24315095, 26416747, 27016207 and 3 more]; NUP50 (IntAct) [PMID 12791264, 14681455, 23090414, 24315095, 26416747, 27016207 and 3 more]; NUP54 (IntAct) [PMID 12791264, 14681455, 23090414, 24315095, 26416747, 27016207 and 3 more]; NUP58 (IntAct) [PMID 12791264, 14681455, 23090414, 24315095, 26416747, 27016207 and 3 more]; NUP62 (IntAct) [PMID 12791264, 14681455, 23090414, 24315095, 26416747, 27016207 and 3 more]; NUP85 (IntAct) [PMID 12791264, 14681455, 23090414, 24315095, 26416747, 27016207 and 3 more]; NUP88 (IntAct) [PMID 12791264, 14681455, 23090414, 24315095, 26416747, 27016207 and 3 more]; NUP93 (IntAct) [PMID 12791264, 14681455, 23090414, 24315095, 26416747, 27016207 and 3 more]; POM121 (IntAct) [PMID 12791264, 14681455, 23090414, 24315095, 26416747, 27016207 and 3 more]; RAE1 (IntAct) [PMID 12791264, 14681455, 23090414, 24315095, 26416747, 27016207 and 3 more].
NUP155 is in a complex with RANBP2 (IntAct) [PMID 12791264, 14681455, 23090414, 24315095, 26416747, 27016207 and 3 more]; SEC13 (IntAct) [PMID 12791264, 14681455, 23090414, 24315095, 26416747, 27016207 and 3 more]; SEH1L (IntAct) [PMID 12791264, 14681455, 23090414, 24315095, 26416747, 27016207 and 3 more]; TPR (IntAct) [PMID 12791264, 14681455, 23090414, 24315095, 26416747, 27016207 and 3 more].